# RP11-395M19.1

Organism: Homo sapiens
Source: miEAA, NPInter mature

microRNAs (6):
hsa-miR-154-3p hsa-miR-193b-3p hsa-miR-378a-5p hsa-miR-378c hsa-miR-409-5p hsa-miR-493-5p
